# telomere localization

Organism: Rattus norvegicus
Source: Gene Ontology annotations
Aspect: biological process
Evidence codes: IEA electronic annotation; ISO sequence orthology

Any process in which a telomere is transported to, and/or maintained in, a specific location.

Genes annotated directly (1):
- Kash5 (KASH domain containing 5): involved in, IEA; ISO

Further genes annotated to more specific terms (16):
Spo11 Nup98 Rad21l1 Mlh1 Fbxo47 Terf1 Nup160 Ube2b Cep63 Spdya Mei1 Sun1 Terb2 Atm Terb1 Majin

Identifier: GO:0034397
Synonyms: telomere localisation
Parent terms: is a chromosome localization
Child terms with annotated genes: telomere tethering at nuclear periphery (9); meiotic telomere clustering (15)
